Organism: Xenopus laevis
Source: Gene Ontology annotations
Aspect: molecular function
Evidence codes: IEA electronic annotation

Genes annotated directly (1):
- nudt2.S (nudix hydrolase 2 S homeolog): enables, IEA

GO term: bis(5'-nucleosyl)-tetraphosphatase (asymmetrical) activity
Catalysis of the reaction: P(1),P(4)-bis(5'-nucleosyl)tetraphosphate + H2O = NTP + NMP. Acts on bis(5'-guanosyl)-, bis(5'-xanthosyl)-, bis(5'-adenosyl)- and bis(5'-uridyl)-tetraphosphate.
Identifier: GO:0004081
Parent terms: is a bis(5'-nucleosyl)-tetraphosphatase activity
